Organism: Gallus gallus
Source: Gene Ontology annotations
Aspect: biological process
Evidence codes: IBA biological aspect of ancestor; IEA electronic annotation

Genes annotated directly (3):
- RGS9BP (regulator of G-protein signaling 9 binding protein): involved in, IBA
- GNAT3 (G protein subunit alpha transducin 3): involved in, IBA
- A0A8V0ZZG3: involved in, IBA

Genes annotated directly: involved in, IEA (7):
- A0A8V0YMA3
- CACNA1F (calcium voltage-gated channel subunit alpha1 F)
- CCDC66 (coiled-coil domain containing 66)
- CEP250 (centrosomal protein 250)
- GNAT2 (G protein subunit alpha transducin 2)
- RPE65 (RPE65, retinoid isomerohydrolase)
- TULP1 (tubby like protein 1)

GO term: detection of light stimulus involved in visual perception
The series of events involved in visual perception in which a light stimulus is received and converted into a molecular signal.
Identifier: GO:0050908
Synonyms: sensory detection of light during visual perception; sensory detection of light stimulus during visual perception; sensory transduction of light during visual perception; sensory transduction of light stimulus during visual perception; visual perception, detection of light stimulus; visual perception, sensory transduction during perception of light
Parent terms: is a detection of light stimulus involved in sensory perception; part of visual perception
